# KEGG_MEDICUS_REFERENCE_SM_CORE_ASSEMBLY_AND_3_END_PROCESSING_OF_PRE_U1_SNRNA

Organism: Homo sapiens
Source: MSigDB 2026.2.Hs, KEGG MEDICUS pathways

Pathway Definition from KEGG: (preU1snRNA+SNRNP70) == SMN == SmCore -- TOE1 -> preU1snRNP. Sm core assembly and 3 end processing of pre U1 snRNA. Pathway ID: N01963. Pathway type: Reference. Pathway class: nt06547 Spliceosome.

Members (20):
DDX20 GEMIN2 GEMIN4 GEMIN5 GEMIN6 GEMIN7 GEMIN8 RNU1-1 SMN1 SMN2 SNRNP70 SNRPB SNRPD1 SNRPD2 SNRPD3 SNRPE SNRPF SNRPG STRAP TOE1

Exact source: N01963
